Gene list: PMC9538974-JCB 202111137 TableS3.xlsx-AD16 EX527 Down Genes GO BP-Unnamed 60
Species: Homo sapiens
Database: Enrichr library Rummagene signatures
Study: PMC9538974
Set type: gene sets mined from supplementary tables of open-access papers
Resource: https://rummagene.com/

Labelled down (20):
AKIRIN2 BTG1 CALCRL FABP5 FABP5P3 GUCY1B1 ID3 ISCU ITGB2 JAG1 KLF10 NAB2 PDE3B PDGFD PTN RDH10 SFRP4 TIMP1 TRIB1 VIT
